Gene set: atrisk
Species: Homo sapiens
Database: Harmonizome dataset GeneRIF Biological Term Annotations
Set type: biological term
Association: gene-biological term associations from literature-supported statements describing functions of genes
Measurement: association by literature curation

Genes (36):
APC, APOE, APP, ARMS2, C5, CAPN10, CDH1, CFH, CTLA4, CYP1A1, DEL22Q11.2, DRD2, ELN, F2, F5, FASLG, FOLR1, GC, GSTM1, HTR2A, LIMK1, LRRK2, MAPT, MEIS1, MYO9B,
NF2, NRG1, PNPLA3, PTGS2, SLC6A4, STAT5B, TCF7L2, TGFA, TP53, VHL, WNT16
